GO term: positive regulation of B cell proliferation
Species: Danio rerio
Database: Gene Ontology annotations
Description: Any process that activates or increases the rate or extent of B cell proliferation.
Identifier: GO:0030890
Synonyms: positive regulation of B lymphocyte proliferation; positive regulation of B-cell proliferation; positive regulation of B-lymphocyte proliferation; up regulation of B cell proliferation; up-regulation of B cell proliferation; upregulation of B cell proliferation
Parent terms: is a regulation of B cell proliferation; is a positive regulation of lymphocyte proliferation; is a positive regulation of B cell activation
Regulates: positively regulates B cell proliferation
Aspect: biological process
Evidence codes: IBA biological aspect of ancestor

Genes annotated directly (3):
- gpr183a (G protein-coupled receptor 183a): involved in, IBA
- gpr183b (G protein-coupled receptor 183b): involved in, IBA
- sash3 (SAM and SH3 domain containing 3): involved in, IBA
